# PMM2-congenital disorder of glycosylation

Organism: Homo sapiens
Source: GenCC gene-disease validity submissions

Genes (1):
- PMM2 (phosphomannomutase 2): definitive (autosomal recessive, ClinGen) PMID:10085245 PMID:11715002; strong (autosomal recessive, Labcorp Genetics (formerly Invitae)) PMID:10922383 PMID:19862844; supportive (autosomal recessive, Orphanet) PMID:20301289 PMID:20301507; definitive (autosomal recessive, G2P) PMID:9140401 PMID:9497260; 2 more

Identifier: MONDO:0008907
